intracellular protein transport
Arabidopsis thaliana, Gene Ontology annotations

The directed movement of proteins in a cell, including the movement of proteins between specific compartments or structures within a cell, such as organelles of a eukaryotic cell.

Identifier: GO:0006886
Parent terms: is a protein transport; is a intracellular transport; part of intracellular protein localization
Child terms with annotated genes: protein import into nucleus (52); protein export from nucleus (15); protein targeting to vacuole (35); protein transport within lipid bilayer (1); protein transport to vacuole involved in ubiquitin-dependent protein catabolic process via the multivesicular body sorting pathway (16); protein import into peroxisome membrane (4); intracellular protein transmembrane transport (65); endosome to plasma membrane protein transport (4)
Aspect: biological process
Evidence codes: IBA biological aspect of ancestor; IDA direct assay; IEA electronic annotation; IGI genetic interaction; IMP mutant phenotype; TAS traceable author statement

Genes annotated directly (39):
- SYP111 (syntaxin of plants 111): acts upstream of or within, TAS PMID:11115874 | involved in, IEA; IBA
- SYP71 (syntaxin of plants 71): acts upstream of or within, TAS PMID:11115874 | involved in, IEA; IBA
- SYP43 (syntaxin of plants 43): acts upstream of or within, TAS PMID:11115874 | involved in, IMP PMID:11739776; IEA; IBA
- SYP121 (syntaxin of plants 121): acts upstream of or within, TAS PMID:11115874 | involved in, IDA PMID:25082856; IEA; IBA
- ATMIN7 (HOPM interactor 7): involved in, IMP PMID:23737757
- VPS45 (vacuolar protein sorting 45): acts upstream of or within, IGI with SGD:S000003063 PMID:9625693 | involved in, IMP PMID:19251905; IMP PMID:23737757; IBA; IEA
- ERMO2 (Sec23/Sec24 protein transport family protein): involved in, IMP PMID:19933202; IEA
- SYP112 (syntaxin of plants 112): acts upstream of or within, TAS PMID:11115874 | involved in, IEA; IBA
- SYP21 (syntaxin of plants 21): acts upstream of or within, TAS PMID:11115874 | involved in, IEA; IBA
- SYP72 (syntaxin of plants 72): acts upstream of or within, TAS PMID:11115874 | involved in, IEA; IBA
- SYP122 (syntaxin of plants 122): acts upstream of or within, TAS PMID:11115874 | involved in, IEA; IBA
- SYP131 (syntaxin of plants 131): acts upstream of or within, TAS PMID:11115874 | involved in, IEA; IBA
- SYP42 (syntaxin of plants 42): acts upstream of or within, TAS PMID:11115874 | involved in, IMP PMID:11739776; IEA; IBA
- SYP41 (syntaxin of plants 41): acts upstream of or within, TAS PMID:11115874 | involved in, IMP PMID:11739776; IEA; IBA
- TNO1 (TGN-related, localized SYP41 interacting protein): involved in, IMP PMID:21521696
- RAB7B (RAB GTPase homolog G3F): involved in, IMP PMID:24824487
- RMR1 (receptor homology region transmembrane domain ring H2 motif protein 1): acts upstream of or within, IDA PMID:16115960 | involved in, IBA
- SYP123 (syntaxin of plants 123): acts upstream of or within, TAS PMID:11115874 | involved in, IEA; IBA
- SYP23 (syntaxin of plants 23): acts upstream of or within, TAS PMID:11115874 | involved in, IEA; IBA
- AT3G09030 (BTB/POZ domain-containing protein): acts upstream of or within, IMP PMID:29085068
- VAM3 (Syntaxin/t-SNARE family protein): acts upstream of or within, TAS PMID:11115874 | involved in, IEA; IBA
- HAP13 (Clathrin adaptor complexes medium subunit family protein): acts upstream of or within, IMP PMID:23766365 | involved in, IEA
- SYP73 (syntaxin of plants 73): acts upstream of or within, TAS PMID:11115874 | involved in, IEA; IBA
- DL1 (dynamin-like protein): involved in, IMP PMID:27449211
- RABA1b (RAB GTPase homolog A1B): acts upstream of or within, TAS PMID:11756458 | involved in, IBA
- AT1G57620 (emp24/gp25L/p24 family/GOLD family protein): acts upstream of or within, IMP PMID:24330158 | involved in, IBA
- SYP32 (syntaxin of plants 32): acts upstream of or within, TAS PMID:11115874 | involved in, IEA; IBA
- MVP1 (GDSL-like Lipase/Acylhydrolase superfamily protein): acts upstream of or within, IMP PMID:19880612; IMP PMID:24330158
- SYP125 (syntaxin of plants 125): acts upstream of or within, TAS PMID:11115874 | involved in, IEA; IBA
- GDC1 (Ankyrin repeat family protein): involved in, IDA PMID:21505433; IEA; IBA
- AT2G28390 (SAND family protein): involved in, IMP PMID:24824487
- SYP124 (syntaxin of plants 124): acts upstream of or within, TAS PMID:11115874 | involved in, IEA; IBA
- SYP61 (syntaxin of plants 61): acts upstream of or within, IDA PMID:21826108 | involved in, IDA PMID:25082856; IDA PMID:25535279; IEA; IBA
- SYP132 (syntaxin of plants 132): acts upstream of or within, TAS PMID:11115874 | involved in, IEA; IBA
- ZAC (Calcium-dependent ARF-type GTPase activating protein family): acts upstream of or within, TAS PMID:11202441
- delta-ADR (delta-adaptin): acts upstream of or within, IMP PMID:21670741 | involved in, IEA
- SYP31 (syntaxin of plants 31): acts upstream of or within, TAS PMID:11115874 | involved in, IEA; IBA
- PAH1 (Lipin family protein): involved in, IDA PMID:21493745
- ARA7 (Ras-related small GTP-binding family protein): involved in, IMP PMID:24824487; IBA

Genes annotated directly: involved in, IBA (59):
- ARFB1C (ADP-ribosylation factor B1C)
- LIP1
- ATSLY1 (Sec1/munc18-like (SM) proteins superfamily)
- AT1G14010 (emp24/gp25L/p24 family/GOLD family protein)
- ARF1A1C (Ras-related small GTP-binding family protein)
- ARFC1 (ADP-ribosylation factor C1)
- ARF3 (ADP-ribosylation factor 3)
- p24delta5 (emp24/gp25L/p24 family/GOLD family protein)
- RHA1
- AT1G60970 (SNARE-like superfamily protein)
- SEC1B (Sec1/munc18-like (SM) proteins superfamily)
- AT5G09910 (Ras-related small GTP-binding family protein)
- RABC2A (RAB GTPase homolog C2A)
- AT2G42700 (vesicle docking protein)
- ARFA1D (Ras-related small GTP-binding family protein)
- RABA1d (RAB GTPase homolog A1D)
- AT1G69460 (emp24/gp25L/p24 family/GOLD family protein)
- RABH1d (RAB GTPase homolog H1D)
- ARFA1E (ADP-ribosylation factor A1E)
- AT1G09580 (emp24/gp25L/p24 family/GOLD family protein)
- KEU (Sec1/munc18-like (SM) proteins superfamily)
- SEC1A (secretory 1A)
- ATSYP24 (syntaxin)
- AT3G10780 (emp24/gp25L/p24 family/GOLD family protein)
- RABA5b (RAB GTPase homolog A5B)
- AT2G03290 (emp24/gp25L/p24 family/GOLD family protein)
- RABA5d (RAB GTPase homolog A5D)
- AT1G15370 (SNARE-like superfamily protein)
- AT1G16230 (Target SNARE coiled-coil domain protein)
- ATFP8 (Ras-related small GTP-binding family protein)
- AT4G08520 (SNARE-like superfamily protein)
- RAB18
- AT3G22845 (emp24/gp25L/p24 family/GOLD family protein)
- ARFB1B (ADP-ribosylation factor B1B)
- RABA6a (RAB GTPase homolog A6A)
- RABA5a (RAB GTPase homolog A5A)
- AT3G09800 (SNARE-like superfamily protein)
- AT1G16225 (Target SNARE coiled-coil domain protein)
- ARFD1B (ADP-ribosylation factor D1B)
- ATVPS33 (Sec1/munc18-like (SM) proteins superfamily)
- AT1G26690 (emp24/gp25L/p24 family/GOLD family protein)
- RABH1e (RAB GTPase homolog H1E)
- AT1G04830 (Ypt/Rab-GAP domain of gyp1p superfamily protein)
- AT2G03040 (emp24/gp25L/p24 family/GOLD family protein)
- ARFD1A (ADP-ribosylation factor D1A)
- RABH1a (RAB GTPase homolog H1A)
- RABA5E (Rab GTPase-like A5A protein)
- RABH1c (RAB GTPase homolog H1C)
- RAB6A (Ras-related small GTP-binding family protein)
- ARFB1A (ADP-ribosylation factor B1A)
- p24beta2 (emp24/gp25L/p24 family/GOLD family protein)
- ARF1
- ARA6 (Ras-related small GTP-binding family protein)
- RABC2b (RAB GTPase homolog C2B)
- AT3G29070 (emp24/gp25L/p24 family/GOLD family protein)
- AT4G13730 (Ypt/Rab-GAP domain of gyp1p superfamily protein)
- RABA1c (RAB GTPase homolog A1C)
- RABA6b (Rab GTPase-like A1I protein)
- ARA4 (P-loop containing nucleoside triphosphate hydrolases superfamily protein)

Genes annotated directly: involved in, IEA (103):
AGY1, alpha-ADR, AP19, AT1G02620, AT1G05520, AT1G10730, AT1G11905, AT1G12470, AT1G23935, AT1G26170, AT1G31730, AT1G48440, AT1G52360, AT1G60070, AT1G62020, AT1G73430, AT1G79070, AT1G79990, AT2G16200, AT2G20760, AT2G20790, AT2G21390, AT2G21630, AT2G27460, AT2G46520,
AT3G03160, AT3G07190, AT3G08530, AT3G08943, AT3G08960, AT3G11130, AT3G15980, AT3G17340, AT3G17780, AT3G20450, AT3G23660, AT3G48570, AT3G50860, AT3G51890, AT3G59020, AT3G60540, AT3G62560, AT4G01810, AT4G11380, AT4G14160, AT4G23460, AT4G24550, AT4G24920, AT4G27640, AT4G30600,
AT4G31480, AT4G31490, AT4G32640, AT4G34450, AT4G35410, AT4G38490, AT5G06120, AT5G11490, AT5G17190, AT5G22780, AT5G28750, AT5G39630, AT5G42570, AT5G43670, AT5G46630, AT5G48660, AT5G50460, AT5G53480, AT5G57460, AT5G60460, CEF, CLC2, EYE, GAMMA-ADAPTIN 1, GC6,
HCF106, MOS14, PAT2, REP, SAD2, SAR1B, SAR2, SARA1A, SEC15A, SEC15B, SEC61 BETA, SECA2, SECE1, SETH5, SGR4, TOC33, TOC34, TOC75-III, TOM22-V, TRN1, VCL1, VPS11, VPS41, VTI13, VTI1B,
XPO1A, XPO1B, ZIP4

Genes annotated directly: involved in, IEA; IBA (10):
- GSNAP (gamma-soluble NSF attachment protein)
- VPS26B (vacuolar protein sorting 26B)
- VPS26A (vacuolar protein sorting 26A)
- SYP51 (syntaxin of plants 51)
- AT5G28350 (Quinoprotein amine dehydrogenase, beta chain-like; RIC1-like guanyl-nucleotide exchange factor)
- ALPHA-SNAP1 (alpha-soluble NSF attachment protein 1)
- ALPHA-SNAP2 (alpha-soluble NSF attachment protein 2)
- AT3G61480 (Quinoprotein amine dehydrogenase, beta chain-like; RIC1-like guanyl-nucleotide exchange factor)
- AT1G48550 (Vacuolar protein sorting-associated protein 26)
- SYP52 (syntaxin of plants 52)

Further genes annotated to more specific terms (155):
AT1G63540, PEX12, SAR1, AT2G43640, TXR1, ATHSRP54A, VSR5, YMF16, VSR7, AT3G29760, RAN4, GRV2, CPFTSY, HST, LON2, AT3G16310, NUA, AT4G32910, AT3G31960, MOS6, TED3, NTL, CAO, SCY2, AT2G34250,
TIM44-2, AT3G07090, AT3G14120, AT5G01760, AT5G49305, AT1G66080, TFL1, AT3G08947, IMPA-9, MAG1, AT5G18525, SD3, AT4G12760, NBR1, VSR3, AR192, CHX17, AT4G38760, AT1G15130, AT2G41620, PEX19-1, ATI1, AT5G61880, PEX1, AT2G38410,
PSB29, AT1G12930, TIM17-1, ZR3, SNX1, AT3G57350, AT1G50400, AT5G63640, VSR4, TIM44-1, AT4G35870, RAN-1, ALB3, AT4G26190, TOM40, MAG2, AT1G24310, AT5G04920, AT1G48900, AT5G03030, TIM23-2, emb2734, EMB2766, NTF2A, AT3G01340,
TOM7-2, PEX3, TIM17-2, AT3G09700, AT1G68730, AT2G05120, AT5G11710, AT2G36540, APG2, AT3G07910, RAN3, AT3G20920, VPS25, PEX14, RAN2, PEX6, VPS37-1, AT1G59660, IMPA-1, VAMP727, AT2G35795, TIM50, IMPA-5, AT1G52380, AT1G78720,
AT1G10390, NTF2B, VPS15, SRC2, PEX10, VPS28-2, AT4G32760, IMPA-4, IMPA-8, PEX4, AT3G08790, ATG6, XYLT, PEX19-2, AT5G41685, VSR1, AT5G27280, AT2G16960, PEX5, VSR2, ATI2, AT1G76970, DAL1, CHX20, TIM17-3,
IMPA-6, IMPA-2, AT1G21380, SCY1, AT2G32760, VPS35C, TOC64-V, TIM23-3, AT5G49500, PEX7, TIM23-1, PEX3-1, RANBP1, AT5G16880, NMD3, VPS28-1, AT2G30050, MGE1, IMPA-7, AT1G06210, AT2G36680, VPS22, VPS35A, NUP155, AT3G15970,
VPS35B, RANGAP1, PEX13, MOS7, VSR6
